Organism: Homo sapiens
Source: Harmonizome dataset Pathway Commons Protein-Protein Interactions
Set type: interacting protein
Association: protein-protein associations from low-throughput or high-throughput protein-protein interaction data
Measurement: association by data aggregation

Genes (11):
- KCNA2 (potassium voltage-gated channel subfamily A member 2)
- KCNA3 (potassium voltage-gated channel subfamily A member 3)
- DLG1 (discs large MAGUK scaffold protein 1)
- KCNAB2 (potassium voltage-gated channel subfamily A regulatory beta subunit 2)
- CNTNAP2 (contactin associated protein 2)
- KCNE4 (potassium voltage-gated channel subfamily E regulatory subunit 4)
- RTN4 (reticulon 4)
- KCNRG (potassium channel regulator)
- KCNA4 (potassium voltage-gated channel subfamily A member 4)
- CNTNAP1 (contactin associated protein 1)
- DLG4 (discs large MAGUK scaffold protein 4)

Gene set: KCNA1
potassium channel, voltage gated shaker related subfamily A, member 1. This gene encodes a voltage-gated delayed potassium channel that is phylogenetically related to the Drosophila Shaker channel. The encoded protein has six putative transmembrane segments (S1-S6), and the loop between S5 and S6 forms the pore and contains the conserved selectivity filter motif (GYGD). The functional channel is a homotetramer. The N-terminus of the channel is associated with beta subunits that can modify the inactivation properties of the channel as well as affect expression levels. The C-terminus of the channel is complexed to a PDZ domain protein that is responsible for channel targeting. Mutations in this gene have been associated with myokymia with periodic ataxia (AEMK). [provided by RefSeq, Jul 2008] (NCBI Entrez Gene Database, 3736)
Link: http://www.ncbi.nlm.nih.gov/gene/3736
